# ZNF488 (zinc finger protein 488)

Organism: Homo sapiens
Source: ChEA3 tissue library, ovary
Content: genes co-expressed with the factor in samples of this tissue

Co-expressed genes (300):
RP11-410L14.1, ART1, SLC35F3, RP11-857B24.3, SIGLEC27P, PSMC1P4, RP11-638I8.1, GTF2IP9, KB-226F1.5, GRAMD4P1, RP11-76H14.2, CUBNP2, MTND5P31, RP11-359P18.6, ANKRD26P4, SLC16A1P1, FAHD2P1, PDLIM1P1, RPL23AP62, RP11-402P6.5, SOCS2P2, MAGEB4, DNAJA1P5, ZFYVE9P1, CTC-209L16.1,
OR7E46P, MTND5P14, PRNT, RNASE11, RP1-106C24.1, ATP4A, TRIM64EP, ATP5PDP2, RP11-478C6.5, CTD-2012B7.1, RP11-1149M3.2, MTND4P27, RP11-333E13.2, MTCO1P43, MTND6P22, RP11-134E15.1, RP11-374I15.1, RP11-296O14.2, IGKV1D-22, NOM1, NTMT2, OR5E1P, SLC12A5, HMHB1, KLKP1,
RP11-831H9.11, AGGF1P10, IGHV1-17, RHOQP3, RP11-177N22.2, RP11-885L14.1, ABRA, NDUFB8P2, WNT8B, AC087762.1, AKNAD1, AFG1L, CICP8, RPE65, POU5F1P5, RP4-640E24.1, RP11-745H7.1, OTUD4P1, CTC-499B15.1, RP11-478B11.2, RP11-1J11.1, ABCC8, XRCC6P4, CHMP6, FAM90A2P,
HNRNPH1P1, FDPSP2, TUBGCP6, PCGF7P, RP11-182J1.14, EME1, GLUD1P4, DDN, ADAM6, AHCYP3, CTC-278L1.1, CFL1P7, PCDHGA1, RP11-83A24.1, RPL21P106, ATP5F1AP7, PCDHAC1, AP004289.2, CTD-3105H18.4, PMS2P6, CARS1P2, IGKV1OR9-1, RP11-766H1.1, RP11-97C18.1, VDAC1P13,
MTND1P20, RP11-558F24.2, OR2Q1P, ZFP1, SPI1, OR2T35, TBC1D3D, SLC51A, ACTG1P16, XIRP1, SSX1, CCNL2P1, HCG4P7, SLC17A7, ZNF823, ANAPC10, UFSP1, MTND4LP7, ANP32BP1, EID2B, ZNF222, RP5-1047A19.6, AC022182.2, NT5M, RPS3AP54,
IGLC7, AC060834.2, ALOX12, RP11-44F14.1, RP11-378J18.10, RP11-428P16.2, PIAS4, RP11-248C1.4, FANCG, HDAC3, ARHGEF35, RBP3, SAC3D1, DYNLL1P4, PRAMEF19, CRTAP, GS1-259H13.13, IGSF5, CDC45, AC009541.1, C1GALT1P1, EEF1GP8, SRA1, SEC14L3, TCEAL4,
AC005559.3, XCL2, UBE2CP3, AC016712.1, PGP, ABHD6, RP1L1, PHEX, TLCD3A, HTR1D, SHB, RP11-5A19.5, OGFOD2, GAL3ST1, RP11-63P12.2, MTCO3P29, AC074019.2, BFAR, FIZ1, CNTNAP3P1, HOXC13, RCCD1, ATP5F1AP1, HOXC11, PRR25,
SLC7A6OS, CAMK2N2, HCN2, NEURL1, PCTP, BFSP1, MNX1, AC254788.1, RP3-403A15.1, RP11-109N23.6, RP11-536L3.4, TKT, LOC440461, DHX8, ANKRD34C, SMOX, FDX2, RPL13P6, CLTB, MTCO3P10, EFNA3, RP11-215A21.2, B3GNT4, CRYM, RP11-154D6.2,
CTD-2311A18.1, ADCY1, MYOM2, RP11-335F8.2, FOXF2, MZT2B, AVPR1A, RPL38P4, PCSK1N, ARL5C, PRSS55, BCAS2P1, HOXA13, SRP72P1, KCNJ14, MRAP2, TLCD4-RWDD3, RPL7AP10, AL031664.1, LOXL2, POLE2, GOLGA7B, ZNRF2P1, TM4SF18, DCAF4,
MSH5-SAPCD1, ANTKMT, RHD, MTND1P6, RP11-211N8.6, IMPA2, POGLUT2, TEX19, AMMECR1L, UBE2I, NUP214, FABP5, CTD-2516K3.3, NAIF1, COTL1, CACNG6, PRDM12, CHLSN, S100Z, GDA, GLRX2, RP11-80H5.5, ATP6V1C1, MTCL1, PABIR1,
ADAMTS3, HEXB, POC1B, SLC7A5, RP4-612B18.1, PRODH, DHRS13, MYOZ3, RP11-520P18.1, FOXE1, DUSP12, TXNL4A, VKORC1, CPA5, TSNAX-DISC1, IGLV8-61, REEP4, MRPS11P1, PRTN3, TRIM74, CENPH, CDC6, DLX4, SAP30, GAMT,
CDRT4, SHCBP1, SUOX, F8A3, RFXAP, RP11-187C18.3, PKMYT1, FAAHP1, KLHDC7A, COA7, CHD5, HPCAL1, WDR54, PFN1P4, LIAT1, HCFC1R1, HAPLN2, AC009133.22, ID1, RETSAT, KIFC3, AC006042.8, C8orf58, RP4-655L22.4, AATF
